Organism: Canis lupus familiaris
Source: Gene Ontology annotations
Aspect: cellular component
Evidence codes: IBA biological aspect of ancestor; IEA electronic annotation

Genes annotated directly (3):
- CDK7 (cyclin dependent kinase 7): part of, IEA
- CCNH (cyclin H): part of, IEA; IBA
- MNAT1 (MNAT1 component of CDK activating kinase): part of, IEA

GO term: transcription factor TFIIK complex
A transcription factor complex that forms part of the holo TFIIH complex. In Saccharomyces/human, TFIIK contains Ccl1p/Cyclin H, Tfb3p/MAT1 and Kin28p/CDK7.
Identifier: GO:0070985
Synonyms: TFIIK complex
Parent terms: is a RNA polymerase II transcription regulator complex; part of transcription factor TFIIH holo complex
